# hsa-miR-4646-5p

Organism: Homo sapiens
Source: Harmonizome dataset TargetScan Predicted Conserved microRNA Targets
Set type: microRNA
Association: target gene-microRNA associations predicted using conserved miRNA seed sequences
Measurement: association by computational motif search

Genes (385):
AVPR1A, FSHR, PALM, AAMP, COPG2, POFUT1, KLHL18, RALGPS2, CDH3, SLC5A3, ANGPTL2, IRF2, PMAIP1, AK4, RAVER2, RTL5, BAHD1, TIMP3, CLCNKA, TBX2, LRRN4, GRM5, CPEB1, SHMT2, ABI2,
PSEN1, PTGES3, CLCNKB, ARFIP2, LEP, METAP1, SPOCK1, RAP2A, FRMD5, GLG1, METTL9, MAD2L1BP, CKM, GCN1, VPS26C, CTNS, STEAP4, FOXN1, ILF3, PIK3C2B, AFF1, DDIT3, CASC3, LARP1B, NOS1AP,
C2, LINC01600, AOPEP, CDC20B, NHS, TYW5, KPNB1, AFF4, SLC22A12, C18orf54, SMIM7, KDM5C, ZNF16, ALG2, RPS6KA1, GGT7, N4BP1, CDH8, EMB, C15orf62, RLIM, USB1, NEUROG2, GTPBP2, ETV4,
MED27, PTPN5, RFT1, BLCAP, TAC4, SMYD4, MCAM, GABRA5, TOMM20, ZNF576, ZNF618, FAM117A, FGD4, SMAGP, STXBP5L, ZG16, PTGIR, C16orf54, ZFYVE1, SIX3, UBXN10, RAB11A, UBR2, RAB5B, CROCC,
TCAF1, DIP2B, WDR72, RCOR1, ZNF713, CARD17P, USP24, RAB3GAP2, TMEM132B, LCOR, ITGB8, CCNF, FAM120C, MOB3B, ITPKA, PRND, CLIP3, SAMD7, TOMM40L, TGFBR1, ATPAF1, MYCL, HIC2, RPL22, CUL3,
KLF1, HNRNPUL1, MFN2, DENND1B, SLCO2B1, BCL2L2, SEC61A1, CTCF, MFNG, GJB4, N4BP2L2, CAMKK1, SUPT4H1, NKD1, ORAI3, DESI1, MCMBP, SLC19A2, DCBLD2, AP3S2, TENT4B, CD96, ARPIN-AP3S2, KLHDC7A, SPHK1,
NADK2, PRDM6, FAXC, DKK3, ATP8B1, GALNT12, KY, UNC5B, HSD17B8, ZNF280B, KCNMA1, ELK1, PIN4, EDIL3, ANKFY1, ABCC1, NF2, NRIP3, CD2BP2, OTULINL, TOB2, GCNT1, GAS7, MYO1C, GABRA4,
CPSF2, MTCH2, RNF122, FRYL, MAPK1, LPAR5, RPP14, CORO1C, SOX10, RAB3GAP1, MAT2A, UBA6, EIF1AD, NCBP3, CHST7, BTG1, CDC42BPB, SYNPO, MAP1A, NID1, LINC03122, PDP2, SIRPB2, EFNB3, IMPG2,
GAB1, TRMT9B, PSKH1, PHACTR4, METTL1, MTOR, SMIM3, ATP1B2, GDNF, CSMD1, UBTF, KCNIP2, TMEM169, NIBAN1, VPS39, KCNG3, DCUN1D3, EDA, TSPYL1, FAM8A1, MTUS2, NPAS3, EDN3, VTI1A, XYLT1,
CBFA2T3, FAF2, RNF121, KATNIP, SBK1, VANGL2, GABBR2, AMMECR1, STK40, MORN4, SNAI1, PDPR, HYCC2, ATOSB, RCAN2, TENM4, GPATCH4, TMED7, AP5B1, FOSL2, SPNS2, SUSD5, CDKN2B, NCALD, SEMA3G,
CBX5, MTX3, TIMM50, RARG, ZNF80, RNPEPL1, DNAJB2, ICA1L, PPM1H, KCMF1, ADRA2B, NPTXR, NHP2, BUB3, MLEC, MBD6, SYT11, FBXW7, TP73, BRWD3, CBLN1, EHMT2, FIGNL2, SLC16A14, ABCD1,
GSG1L, ARHGEF26, PPM1D, KCNK10, TMEM121B, CDYL2, JADE1, ACP7, NMNAT2, JADE2, SERF2, ZNF592, ZCCHC14, EFNB1, CDC25A, MRO, KCNE4, SACK1A, PRIMA1, PLEKHA8, KCNH1, KCTD2, TFDP2, ORAI2, CA5B,
KCNE1, RGS7BP, ARL10, CLDN2, C1orf216, NUP50, RPS6KA3, BCL11A, MED1, WSCD2, SEC22C, NTN1, HOXB7, SKI, IGLON5, ADGRG5, MYO6, SLC25A22, CSRNP3, NAA50, COLGALT2, GATA2, PAQR7, VDR, FBXO41,
E2F2, BLTP3A, SYNPO2, TMEM178B, ATXN1, RUNX3, ZNF248, DLG3, TTBK1, CDON, AMOTL1, KCNE3, SYNGAP1, PRELP, FAM227A, SLC39A9, MMS22L, TFAP2B, BNC2, CACNG2, DNM3, PGR, RNF40, ANK1, SLC8A2,
SPN, AGPS, ADGRL1, SESTD1, C1orf21, KCNN3, ZNF609, KIF3B, ATG7, FZD5, ZDHHC9, UBASH3B, WASF2, SLC46A1, VANGL1, EPB41L5, STX1B, DUSP4, DSTYK, IRAK3, SOX12, PARM1, ITPRIPL2, SZT2, CD59,
NFYA, CYB561D1, AQP4, SYT7, AAK1, SNX30, PTGIS, RAD1, NDST1, ZBTB47

Link: http://www.targetscan.org/cgi-bin/targetscan/vert_70/targetscan.cgi?mirg=hsa-miR-4646-5p
